Compound: WAY-612144
Species: Homo sapiens
Database: Probes & Drugs

Targets (4):
- KMT2A (lysine methyltransferase 2A): biochemical pActivity 4.85
- MEN1 (menin 1): biochemical pActivity 4.85
- MEX-5: biochemical pActivity 5.52
- POS-1: biochemical pActivity 5.26
